# CTCF (CCCTC-binding factor)

Organism: Homo sapiens
Source: ChEA3 tissue library, fibroblast
Content: genes co-expressed with the factor in samples of this tissue

Co-expressed genes (300):
NUCLEOLIN, NASP, TICRR, CBX1, PAICS, BUB1B, SERBP1, SMARCC1, MCM4, HNRNPAB, SUPT16H, HNRNPD, SSRP1, PSIP1, ILF3, LARP1, WBP11, HSPD1, CDCA5, RCC2, FANCI, HNRNPA1, PPM1G, NOLC1, MCM6,
KHDRBS1, RFWD3, DTL, ANP32A, MCM3, PNN, DEPDC1B, POLA1, HMGB3, HNRNPU, JPH1, XPO5, ORC1, POLD3, TRIM24, NPM1, HNRNPA2B1, CDC25A, NCAPH, KDM1A, SMC1A, LIN28B, MDC1, CDC6, SEPHS1,
RRP1B, CDCA7, ESRP1, DNMT1, JPT2, NUP153, DDX11, FUBP1, GINS1, TCOF1, WDHD1, MKI67, FBL, KIF2A, CKAP5, CNOT1, CHAF1A, MTHFD1, HSP90AB1, HNRNPA3, KLHL23, LRP8, MCM10, ARHGAP19, LMNB1,
NR6A1, SMARCD1, L1TD1, BLM, PARP1, KNTC1, ANAPC1, STRBP, SMC3, NUP205, CEP85, HNRNPM, AFDN, EZH2, KIF15, MED14, CENPF, NKAIN1, DHFR, GTSE1, TACC3, NDC1, PA2G4, PROM1, ESRP2,
CRIPTO, CCNA2, NCAPD2, FGFR2, AIF1L, TIMELESS, IGF2BP1, LARS1, TPX2, PHLPP1, GGA2, NEMP1, BPTF, SMC2, ARRB2, TARDBP, MCM5, DDX46, PABPC1, TAF4B, PAK1, CAD, CDT1, CBX2, YBX1,
RBM12, LSM14A, HMMR, SRRM1, AGPAT5, BUB1, CHD7, MCM7, TOP2A, SMARCA5, RFC3, TET1, CDCA8, PTBP3, E2F8, IPO9, CKMT1A, HOOK1, NUP160, FANCA, INCENP, TTLL4, CDCA7L, PELP1, VRTN,
LIG1, GABRB3, U2SURP, VANGL2, KIF4A, HMGB2, TRIM71, MARK1, PATZ1, DDX21, GMPS, POU2F1, MAL2, MASTL, NUP107, RAD51AP1, SYT6, CDCA2, NLN, XPO7, NCAPG2, CLSPN, PROSER1, KNOP1, NUP188,
SNRNP200, KHSRP, GRIP1, HASPIN, LRRN1, NAP1L1, SINHCAF, HJURP, PLCH1, IPO5, EXO1, RBPMS2, DUSP16, RP5-862P8.2, LIG3, CAMKV, E2F3, XRCC5, TUBB, RUMY2, ADD2, KIFC1, USP44, MYCN, POLR3G,
EP300, DLGAP5, DDX18, PRKDC, FEN1, CDC7, PHC1, FAM169A, NUP50, ESPL1, DGKK, SLC7A3, ERCC6L, COBL, TCERG1, PRR11, LIN28A, POLE, VWDE, CSE1L, RFC1, SYNCRIP, CCNF, SALL2, TMPO,
MYBL2, MIS18A, FHDC1, RPS6KA1, EPCAM, CKMT1B, KPNB1, RECQL4, SBK1, HSD11B2, F11R, UNG, RFC4, HLA-DPB2, CRIP3, DEK, AURKB, MCM2, SALL4, GPR19, KDF1, TDRP, NCAPD3, POLA2, TERF1,
SF3B3, IGF2BP3, TOPBP1, KIF18B, FKBP4, PHF21B, SET, SMC4, ZC3H13, XPO1, PROKR1, PDE7A, NUP93, DNA2, HNRNPUL1, STIL, JADE1, RBM25, POLQ, GABRP, MEX3A, CGNL1, INPP5F, KDM6A, CCDC88C,
NSD1, BRCA2, SACK1D, JARID2, FGFBP3, TTC9, PLK4, CECR2, SF1, SOX13, SRRT, CDK12, SLC16A9, GLDC, NCAPG, ABCF1, CXADR, TCF3, NAT10, SPAG5, GABRQ, HTR7, FUS, CIT, SCAF4
